Zfx (zinc finger protein X-linked) (part 2 of 2)
Mus musculus, TFLink, small- and large-scale evidence

Targets, continued:
Sppl2a, Ldlr, Gm5617, Zbtb43, Dhfr, Oxnad1, Bcam, Extl3, Qrich1, Tctn1, Trmt13, Fip1l1, Ube2q1, Ssrp1, Itga6, Zfp438, Dmrtc2, Asb16, Itprid2, Rwdd1, Afmid, Rasa2, H2ac7, Zc3h13, Tmem14c,
Abcf2, Atp5f1e, Ccdc157, Rtca, Vps35, Zwilch, Hdac11, Auts2, Fam72a, Ttbk2, Mier1, Zfp943, Gls, Parp6, Polr1g, Tmem79, Mcur1, Hyal3, Senp7, Cmbl, Sbno1, Zcrb1, Wrn, Hlcs, Ino80d,
Rccd1, A930002H24Rik, Pik3ca, Ptprg, Katnal1, Ddx1, Fam162a, Rasef, Gtf2i, Epdr1, Cdadc1, Epb41l1, Gosr2, Mesd, Mre11a, R3hcc1l, Dnajc18, Polr3b, Smyd2, Stkld1, Adat3, Farsa, Stk32c, Nol10, Rpl8,
Nek9, Rpl4, Cenpc1, Mkrn1, Ccser2, Tor3a, Sacs, Zfp865, Galt, Ptgr3, Drg1, Zyg11a, Slc25a10, Myo15b, Trappc6a, Hif1an, Iqcg, Snx21, Tm9sf2, Mapk9, Ccdc191, Slc2a8, Rab34, Arhgap10, Aatf,
Tecpr2, Rpl26, Ier5l, Rnh1, Emg1, Tmbim1, Zfp936, Ccdc17, Ngdn, Uhrf1, Huwe1, Tmem170b, Ddx47, Ppa2, Zfp709, Cnep1r1, Pard3, Znfx1, Tor2a, Mocos, Rnf14, Nudt19, Mmadhc, Azi2, Rap1b,
Mtcp1, Btbd8, Rnf7, Rrp7a, Abtb3, Trit1, Cnot3, Maml1, Cyp2ab1, Uba2, Map4k4, Zmym6, Tmem220, Btf3, Tfg, Lcorl, Endog, Zfp46, Angel2, Dusp11, Dbil5, Slc30a5, Kifbp, D1Pas1, Cdk12,
B9d1, Pgap4, Ndufa2, Eif3m, Slc22a20, Trmt1, Eif4e, Bace1, Ubox5, Zwint, Rtf2, Evi5, Extl2, Smarca4, Rmdn2, Arhgap42, Zw10, Thap11, Zfp846, Cep41, Tatdn1, Urb2, Mprip, Nhp2, Il23a,
Rbsn, Myd88, Eif4g1, Gprin3, Wac, Acox1, Prdm11, Tmem14a, Slc25a13, Abhd17c, Fbxo17, Tmed5, Lrrc59, Slc31a2, Gtpbp8, Ccdc137, Arl4a, Gmnn, Ttl, Hmmr, Lnpep, Calcoco1, Pex1, Ninj1, Aamdc,
Elovl1, Rhbdd1, Spata6, Ccdc8, Ociad1, Asic3, Natd1, Bud31, Carnmt1, Calr, Srrt, Prss45, Acap3, Tmem41a, Erlec1, Dusp16, Zmynd19, Hps6, Dnai4, Zfp236, Fastkd5, Eif5b, Gm26920, Ctps2, Zfp113,
Rpl5, Cfap97, Map3k1, Dmxl2, Hspd1, Mob1a, Thbs3, Hilpda, S100a10, Slc12a7, Rps3, Rps15a, Rcbtb1, Snrnp40, Apob, Bri3, Kpna1, Ube3d, Ttc39d, Srd5a3, Nup50, Rptor, Gtf3c6, Npm1, Tmem151a,
Gne, Agk, Cep290, Psme3, Kif4, Mageb3, Capn3, Adamts9, Pgm2, Urgcp, Asns, Apaf1, Rgp1, Mob4, Sntb2, Tubgcp5, Grina, Nav1, Zer1, Rpl3, Trmt10a, Cryl1, Cwc22, Setd6, Gphr,
Baz2b, Hdhd2, Prrg3, Hspg2, Ptp4a1, Rbm19, Hdgfl2, Ccnl1, Dhx32, Garnl3, Clk2, Chic2, Hnrnph1, Ppfibp2, Nob1, Ampd2, Commd8, Txnl1, Rpusd3, Mark1, Alkbh3, Mvb12b, Csnk2a2, Rpl41, Tube1,
Sohlh2, Actr2, Usp19, Cenpw, Larp4b, Cnn3, Vmac, Alyref, Creld1, Nadk, Zfp866, Rrp36, Tuft1, Rab5c, Rps5, Taf5l, Usp36, Slc19a1, Zfp26, Aak1, Mrpl57, Gpcpd1, Sephs1, Eps15l1, Zdhhc13,
Ints7, Ube2g2, Fam98b, Nxf1, Rmc1, Poglut1, Fam169a, Apc, Tfam, Trafd1, Ccdc83, Slc25a43, Nfatc2, Dnajc5, Atg9b, Mrps14, Ddx52, Lpcat4, Pomp, Gm27021, Comtd1, Dcp2, Yrdc, Amd1, Odad3,
Sft2d2, Fkbp15, Dbf4, Eogt, Gpc1, Kpna4, Rabggtb, Uspl1, Ccdc57, Bicdl1, Prdm10, Ift88, Zfp148, Arf5, Ifnar1, Armh3, Senp6, Dsel, Tbk1, Slc26a6, Tfpi, Cdk18, Zfp593, Kat14, Tent2,
Ube2w, Slc5a11, Dlst, Drc8, Ubxn6, Aebp2, Bcl2l1, Lipt1, Abcb4, B4galt4, Dcun1d5, Mettl28, Ptpn18, Cdc42bpg, Acot4, Lrrc40, Zfp941, Amt, Spin4, Tomm7, Psmd5, Sufu, Smg9, Pard3b, Rnpep,
Nadk2, Cd80, Rbm48, Fyttd1, Rnf141, Zranb3, Wapl, Zfp263, Egr1, Svbp, Uxs1, Gsap, Atg101, Smim33, Fasn, Lrrc58, Unc119, Rmnd1, Jmjd6, Stpg2, Cdan1, Ttll9, Atrn, Btrc, Ddi2,
Pgm3, Zfp747, Mis18bp1, Scn8a, Git1, Pdxp, Ppan, Esyt2, Scrib, Zfp407, Atp5mk, Mrpl49, Tamm41, Lpar1, Mtmr2, Psen2, Vrk2, Nifk, Zfp551, Atp1b1, Abhd10, Ly6e, Manf, Septin9, Cers6,
Fam89b, Shfl, Hif1a, Polq, Zbtb24, Stk25, Eif3c, Map3k5, Srp68, Atpsckmt, Zkscan2, Cib1, Wfdc3, Klhl9, Mdk, Pdss1, Kiaa0100, Tpr, Wdr5, Gm10190, Srcap, Mtcl2, 4930507D05Rik, Plscr3, Zc3hav1l,
Tor1aip2, Hace1, Rpl36, Zzef1, Fam228a, Sh2d4a, Ndufaf6, Alkbh2, Tmem175, Psmg3, Ttc32, Commd1b, Cpt2, Ppp1r16a, Rif1, Mcf2l, Ormdl2, Gmfb, Ankrd42, Stard4, Ywhag, Dcph1, Uros, Ppil4, Ikbkg,
Mboat7, Qtgal, Bag2, Ccdc40, Zfp36l2, Rmnd5a, Ddx54, Mthfd1, Fus, Hormad2, Asb3, Prdm15, Strn4, Pros1, Oxsr1, Rdh11, Sharpin, Pih1d2, Ptpn9, Dcun1d4, Brd1, Psd4, Tmem9b, Sash1, Mpc1,
Nipsnap1, Majin, Frmd6, Rrm2b, Tmed10, Hnrnpul2, Polr1a, Zup1, Pdcd6ip, Taok1, Myl4, Lrrc36, Tdrd6, Adrm1, Fzd3, Spink10, Wdr55, Rab10, Prdm5, Sap25, Stxbp5, Pcmtd1, Rufy3, Smarcc1, Rala,
Capzb, Fbxl17, Alpl, Kdm4d, Cfap20, Gcdh, Mrpl37, Cox7a1, Hpf1, Tmem129, Catsperz, Slc5a6, Psmc3ip, Snrnp25, Tmem208, Arl14ep, Tmem186, Rab1a, Pik3c2a, Fbxo8, St3gal5, Snu13, Zbtb6, Hspe1, Sos1,
Lsm1, Sall4, Osbpl1a, Col23a1, Wdr25, E130116L18Rik, Sun1, Tbrg4, Luc7l2, Gm11627, Zbtb37, Acot8, Odf2l, Arl15, Zbtb2, Utp3, Xntrpc, Ei24, Mettl4, Spata17, Psat1, Anapc4, Btbd18, Uba52, Lztr1,
Rac1, Galnt1, Acad8, Cdk13, Abca2, Septin2, Cklf, Zfp280d, Mapda, Kctd15, Ankrd17, Rhbdd3, Sgk1, Tacc3, Etaa1, Tjp1, Kctd9, Tpm4, Nt5m, Cks1b, Supt3, Serpine1, Septin7, Lmnb1, Smg6,
Clock, Lrrc10b, Btbd6, Usp33, Vps4b, Smarcad1, Anxa2, Ufsp2, Jrkl, Pdk1, Snhg16, Rps6ka2, Cdk7, Timm44, Nsmaf, Ube2e1, Rps8, Rbpj, Ncapg, Notch1, U2af1, Yap1, Slc2a12, Cyrib, Hmgb1,
Mtpap, Rex1bd, Mzf1, Zfp628, Mrpl21, Smg5, Dennd4b, Polh, Arhgef7, Zfyve9, Snip1, Nop56, Dnajc7, Supt5, Ubxn11, Mob2, Tpgs2, Tgif2, Slc33a1, Mbtps1, 1810049J17Rik, Med17, Nbr1, Ythdf3, Add3,
Morn1, Rhbdl3, Ppid, Trnau1ap, Cdip1, Itgb5, Zfp592, Trmt11, Atp6v0e2, Tmcc2, Six1, Gm20503, Stau1, Rab11fip3, Samtor, Fam53a, Ssc4d, Lpin2, Topors, C1rl, Pwwp2a, Cnnm3, B3gat3, Ptbp3, Tcl1,
Rars2, Insyn1, Mtx2, Gimap9, Ccdc69, Iqck, Ppm1m, Ercc4, Nmd3, Macf1, Ccdc162, Polr1d, Mttp, Zbtb25, Ralgapb, Thoc6, Ift52, Klhl32, Tmem120b, Dpm2, Ppp1r13l, Pdss2, Dstn, Atp5mc3, Wrnip1,
Sec31a, Arfgef1, Rapgef2, Mamdc4, Map9, Ybx1, Phf3, Efna1, Akt1s1, Clcn7, 9530068E07Rik, Zfp105, Cobl, Trmu, Stx18, Cd2bp2, Zswim8, Ckap4, Hddc2, Nln, Dmxl1, Maip1, Ccdc73, Ate1, Parp2,
Tmed3, Nrg2, Eif2b1, Bcap29, Snapin, Dpysl2, Myo9a, Eif2ak4, Mpg, Frs2, Adck2, Znrf3, Tm9sf1, Itgbl1, Ppif, Gfra4, Rnf17, Ctu2, Bop1, Capn1, Cinp, Cgrrf1, Rp9, Ppp2r3a, 3110001I22Rik,
Srebf1, Cep83, Ube2q2, Lsm8, 1600014C23Rik, Psmd1, Ccdc117, Narf, Rbm18, Sphk2, Ppil3, Cul5, Spdye4b, Ovca2, Rnf115, Manba, Cfap57, Atp9a, Gas2l1, Nup58, Tmem43, Eaf2, Wars1, Ndufaf4, Tmprss12,
Rps14, Lrrc8b, Lpgat1, Bcl7a, Tbc1d14, Dennd1a, Cwc27, Tnfsf12, Phf8, Plekhb1, Bmpr2, Ndufs7, Tmed1, D630036H23Rik, Rps27l, Snrpa1, Ptma, Hus1, Hipk3, Alas1, Tapt1, Rbfox3, Yipf2, Wwp2, St3gal3,
Lig3, C8g, Gtf2h5, Efr3a, Glce, Nherf2, Psmd3, Rsl1d1, Rps26, Fam151b, Cntln, Mrrf, Tgfbr3l, Dync2li1, Leo1, Crkl, Dynlrb1, Hyou1, Bad, Gabpb1, Matcap1, Irf6, Wdr93, Tex9, Vash2,
Kif22, Tmem116, Pycr3, Gjb4, Flii, Tnip2, Sgo1, Lrrc41, Dmac2l, Bloc1s1, Tgif1, Prmt9, Ak4, Pld3, Kcnb1, Ddx42, Scg5, Fis1, Tet3, Irs2, Tomm34, Ccdc86, Mars1, Hnrnpu, Fbxw17,
Cdc26, Tcp1, Smndc1, Nrbp1, Cln6, Ubald1, Ncln, Rsrc1, Gmfg, Zswim6, Plekhg4, Mob1b, Hr, Impdh1, Ywhab, Plekhb2, Fkbp10, Smim11, Maoa, Sh3glb2, Rab4a, Lrriq3, Mynn, Rnf8, Wwtr1,
Pdcd2l, Tpst2, Gamt, Mindy4, Polrmt, Elk4, Tpra1, Srrm1, Ppfia1, Plbd1, Dph3, P2rx3, Pan3, Zfand4, Eif2b5, Gpr137, Prelid3a, C130032M10Rik, Dbi, Nckipsd, Foxh1, Ogfod2, Heatr3, Scp2, Ndufb2,
Cdc42ep4, Rasl11b, Mettl3, Ptprs, Ramacl, Cage1, Secisbp2, Mast2, Trdmt1, Nat8f1, Brd3, Ddx56, Cct5, Gpr180, Tcf4, Trmt44, Cipc, Rab4b, Msantd3, Abce1, Itgav, Brix1, Stat3, Fgd4, Rab26,
Gfpt2, Sf3a2, Snx19, Dgat1, Nbdy, Tefm, Cbll1, Efna4, Ap4m1, Fam117b, Fbxw8, Smpd4, Rhobtb2, Wbp11, Slc31a1, Pura, Kmt2e, Abcd3, Ddx50, Bzw1, Setbp1, Gatad2b, Sel1l, Cox5b-ps, Ranbp17,
Rims3, Rbm12b1, Fam241a, Lpcat1, Eri3, Vps11, Dapk3, Rnf4, Ppp2r2d, Ctnna1, Bcar3, Syce2, Ndufaf5, Sclt1, Bora, Srpk2, Chmp5, Zbtb35, Ppp6r1, Vta1, Cmtr1, Tcp11l1, Map3k3, Ddx20, Dvl3,
Mex3c, Tnfrsf1a, Pbx3, Tbc1d7, Kbtbd12, Mogs, Bag1, Acvr2b, Paip2, Sf3b1, Ube2d3, Chordc1, Cep44, Afg3l1, Cyb5d1, Zcchc17, Dnajc3, Cfap410, Usp42, Ppa1, Stxbp6, Rpl13, Ubac1, Oxr1, Pafah1b1,
Slc3a2, Slc45a3, Uqcrh, Dimt1, Trmo, Exosc7, Slf1, Ercc3, Stat6, Rbl1, Plekhm3, Pms1, Slc25a25, Atn1, Ap2s1, Erc1, Gcsh, Sike1, Sumf1, Rps21, Chtop, Mark2, Psmd12, Fahd1, Dazl,
Tnfsf13, Tfdp1, Ptrh1, B3gnt2, Zfp35, Taf12, Hjurp, Trappc1, Ruvbl1, Gzf1, Akr7a5, Lrpap1, Plod3, Dph6, Clcn3, Stk31, Zfp597, Poglut3, Fancd2os, Cd59a, Rps12, Trak2, Top1, Ppp1r3e, Ifngr1,
Bccip, Rnaseh2b, Adipor2, Spmip7, Ylpm1, Smpd3, Pip4p2, Gm9958, Msmo1, Tmem263, Sirt6, Ccdc47, Erp29, Lbhd1, Frs3, Ddc, Atp5mc1, Rnmt, Tnpo2, Pdcd2, Ric8b, Pfdn4, Srsf6, Pdcd11, Rhebl1,
Galk2, Taf4b, Echdc3, Gm10644, Clhc1, Zfp30, Brd4, Cenpv, Mapk1ip1, Tada3, Pik3r2, Fam149b, Ska3, Sh3bp1, Rnf146, Cimap2, Ube2j1, Creb3, Snrnp200, Slc25a28, Ephb4, Wdr89, Nol11, Ss18l1, Micos13,
Prkacb, 4930447C04Rik, Pnisr, Arpc5l, Bbs9, Cep19, Ankrd37, Rnpepl1, Actg1, Tox2, Bcl3, Hspa9, Rpl10, Ppp1r12a, Zyg11b, Anapc11, Dtd2, Atp5pb, Mbd5, Lmbr1, Sfi1, Gnas, Plekho1, Ubb, Epcam,
Il17rc, Arrdc3, Rhot1, Fbxl5, Pdgfc, Slc60a2b, Psmg4, Crbn, Etfa, Pnn, Dot1l, Glt8d1, Txnl4a, Nelfa, Prss44, Sugp2, Ranbp9, Junb, Necap2, Garin1a, Stc2, Aktip, Fxn, Adgrl1, Ndufaf3,
Dennd5a, Dcaf15, Qser1, Glud1, Gng12, Ncoa7, Nfkb2, Letm1, Supv3l1, Ano6, Mfn1, Fxr1, Acaa1a, Pdxdc1, Ccdc93, Bicd2, Snrnp70, Ndor1, Vps26a, Vmn1r4, Tuba4a, Sec13, Washc4, Lrp3, Zmym1,
Ugcg, Actb, Tyw5, Tdg, Ebf1, Set, Bag4, Eci2, Klhl28, Cept1, Naca, Acin1, Mipol1, Rgmb, Rassf1, Sgtb, Tmem223, Sac3d1, Mcat, Rbx1, Dis3l, Dync2h1, Usb1, Socs7, Wdsub1,
Hat1, Kcnj10, Zfp473, Foxr1, Togaram1, Atp5f1a, Oxa1l, Inpp5d, Syt14, Chst10, Tiprl, Oxld1, Sfpq, Rspry1, Kctd19, Pank3, Gm28778, Ggnbp1, Mak16, Med15, Ttc7b, Surf4, Ccdc50, Traf7, Hexa,
Uprt, R3hdm2, Tmem64, Sptbn1, Sirpa, Fktn, Kcnq2, Arhgap11a, Ccnj, Pmvk, Slain1, Gid4, Wdr82, Cdk4, Hrob, Hmgxb3, Armc6, Ints14, Zdhhc5, Hnrnpk, Nab1, H3-3a, Cmc4, Tmem131l, Trappc13,
Psme3ip1, Aldh3a2, Cmpk1, Sirt1, Leng8, Tjap1, Shroom3, Dlgap4, Prmt3, Wnt6, Dab2ip, Ppp2r5d, Ice2, Fmc1, Ddrgk1, Prx, Spaca1, Ndfip1, Patz1, Ppip5k2, Pradc1, Rnf166, Fam110b, Rbm22, Cntnap2,
Ip6k2, Bmf, Utp15, Nutf2, Gcn1, Sec14l1, Exoc2, Mphosph9, Pigu, Ccdc6, Pibf1, Edrf1, Ciao1, Gspt1, Fkrp, Dnah14, Arfgef2, Yjefn3, Slc25a39, Gpbp1l1, Spata2, Abhd5, Fbxl9, Atp5f1c, Cars2,
Slc39a13, Nfxl1, Ercc8, Rps17, Tmem260, Orc2, Aen, Epc1, Prorp, Snx14, Wtip, Txn2, Lyn, Zc3h12c, Arid2, Alg5, Dynlt2b, Cops6, Zswim3, Ubl3, Tpp2, Fbf1, Bbs5, Zfp882, Rln3,
Amhr2, Knop1, Carmil1, Whrn, Cdca3, Mtx3, Iqch, Lrrc14, Klhl10, Tsfm, Lonp1, Ino80, Srpra, Pym1, Setx, Efemp2, Cic, Samm50, Gen1, Sde2, Pabir1, Zscan25, Dnajc19, Pten, Zfp653,
Cdr2l, Thap4, Ubac2, Msrb1, Marveld2, Rrp1b, Myo1c, Il6st, Dzip3, Mbtd1, Trappc2b, Itsn1, Fhit, Saysd1, Kiz, Ift20, Fscn1, Prrt1b, Brca2, Gon4l, Efcab14, Cenpx, Cst3, Kctd21, Ubap2l,
Evc2, Pla2g15, Pcolce, Cul4a, L2hgdh, Sbds, U2surp, Whamm, Dffb, Dhcr24, Gpatch2l, Spo11, Sms, Atraid, Kdm6a, Lman1, Tafa5, Ppme1, Ankrd6, Tcea1, Sae1, Tamalin, Ube2g1, Anapc2, Tfdp2,
Mpv17l, Smim7, Tarbp2, Cdkn1b, Pttg1ip, Dbr1, Ube2m, Ndufs1, Adam15, Adgrg5, Pprc1, Ecd, Gpsm1, Elf2, Ezh2, Srr, Sppl3, Ttc33, Psen1, Zfp746, Camsap1, Scaf4, Dnai2, Fam228b, Pole3,
Tmem41b, Kmt2d, Cutc, Cryge, Sdf4, Hspa5, Mns1, Hinfp, Zdhhc16, Gbx2, Gpt2, Capns1, Tpi1, Ntmt1, Uri1, Usp37, Mad2l1, Folr1, Map2k2, Srsf2, Zfp275, Cast, Arhgef18, Taf7l, Usp43,
Ece2, Rrbp1, Vps37a, Wdr90, Mib1, Cenpk, Pnpt1, Rbm39, Naf1, Gnpat, Spdya, Adsl, Zbtb40, Ormdl1, Ptpn3, Ndufs3, Phf14, Adgre5, Mgat5, Slc35a1, Smad2, P2ry6, Tlcd1, Ccdc181, Uqcr10,
Jak3, Mpped2, Amz2, Eif4e2, Naa11, Zmynd11, Apex2, Dhrs1, Faap20, Gm10840, Gm5444, Cenpn, Psma7, Fbxo10, Uqcrfs1, Cox16, Aasdhppt, Tmsb10, Ppp1cb, Hspa8, Gm27029, Lefty2, Cnot11, Orai3, Tma16,
Irf2bp1, Blm, Dnal1, Slc25a30, Sfxn2, Cdk5r1, Mta2, Ppm1a, Inpp1, Appl2, Btbd19, Rdh13, Tent5a, Vcpkmt, Ulk4, Cdc40, Ppic, Castor1, Zfp189, Usp47, Prr14, Dnajc8, Zfand3, Pgrmc2, Cep68,
Clspn, Cdc27, Cep112, Celsr1, Cyp39a1, Lcmt2, Ino80e, Rpl31, Mocs1, Csnk1g2, Fubp1, Sppl2b, Slc29a1, Ttc8, Lsm14a, Gtse1, Naa12, Zfyve28, Atf2, Gpd2, Paip1, Ankrd39, Kiss1r, Gpx7, 4930519P11Rik,
Mterf3, Ppp3ca, Enkur, Arhgef1, Mapkbp1, Mthfd2l, Topaz1, Mcts1, Nt5c3b, Phf7, Srek1ip1, Naa16, Mettl8, Hspb6, Dexi, Adnp, Crybg2, Map2k7, Atp5pf, Bloc1s3, Nde1, Vps28, Stt3a, Klhl25, Porcn,
Scap, Rpl28, Pcnx4, Dusp2, Ten1, Dpy19l1, Prpf40a, Adam22, Ints12, Trip12, Ctdp1, Pacs2, Nup93, Ubap2, Gm29394, Atp6v1f, Bdh2, Zbtb7a, Nktr, Fhip2a, Mthfd1l, Hdgf, Zfp668, Phf10, Lypla1,
Emc8, Mtr, Slc7a6, Reps1, Rufy2, Akt3, Bcl7c, Ap5z1, Rhno1, Pde4c, Alg12, Cox15, Ankrd44, Arid1a, Mms22l, Fbxo4, Pkig, Tbc1d19, Enox2, Haus6, Stau2, Fkbp6, Nfe2l1, Gm10308, Mia3,
Agbl3, Fbxw5, Rab11a, Atp13a2, Srsf10, Cnot12, Dcun1d1, Cdk2ap1, Lacc1, Polg2, Rrp8, Faf1, Ccdc59, Pmpca, Filip1l, Setd2, Spesp1, Fzd6, Herpud1, Cdh1, Hars2, D16Ertd472e, Stt3b, Ndufc2, Mavs,
Gm5447, Luc7l, Psmb5, Tsc22d2, Pphln1, Fam193a, Srp19, Ldhd, Snx5, Tle4, Rpl23, Bclaf1, Plaa, Ppp3cc, Homer1, Prim1, Sart3, 1700064H15Rik, Mgat4b, Zbtb45, Fam168a, Gxylt1, Tex15, Gosr1, Pdap1,
Adat2, Rfesd, Zcchc8, Hnrnpa0, Nop2, Tbrg1, Tmem42, Gtf3c1, Chmp1a, Crtc2, Zbtb38, Cand1, Vps26b, Ift27, Snx24, Cct7, Gpa33, Tmem97, Nipal2, Tceanc, Taf8, Hacd2, Lamtor3, Irf3, Slc75a1,
Gtf3a, Iars1, Inava, Hhat, Gtpbp6, Dleu7, Gnb4, Wdr37, Dtx3, Atrnl1, Sf3b4, Nemf, Dhdh, Top6bl, Adipor1, Gm42878, Slc30a1, Serinc5, Tmem106b, Mgat1, Pfkfb4, Tmed8, Pxmp2, Trp53bp2, Rab39b,
Ubxn2a, Smyd4, Ythdf2, Xpo1, 4933406P04Rik, Dennd1b, CN725425, Pdk2, Atp6v1b2, Shld2, Usf2, Pde4d, Ppcs, Phox2a, Zmpste24, Fam98c, Gucd1, Smpd1, H3c2, Nf2, Cacybp, Dnajb12, Nucleolin, Tcaf1, Skp1,
Mims1, Mrps21, Chchd2, Btg3, Gm9903, Mgrn1, Atg16l1, Gmeb1, Kmt2a, Ahctf1, Prep, Itgb1, Abi2, H1f0, Mrpl42, Srgap2, Gtf3c5, Emid1, Ankib1, Senp3, Bnip3, Ap5b1, Blzf1, Plekhd1, Arih2,
Oard1, Hmcn2, Usp45, Spata33, 4933430I17Rik, Sec61a2, Ttc21b, Abr, Fgf22, Rab33b, Bin3, Ulk1, Ppat, Far1, Mbnl1, Llgl2, Sycp3, Tulp2, Mlh3, Steap2, Usp5, Stk11, Ltbp1, Hint3, Dhrs13,
Dclre1a, Rbm27, Cisd3, Bard1, Psma1, Klhdc2, Sulf2, Kat6a, Nectin3, Mettl16, Mmp23, Ywhae, H1f2, Atp5mc2, Pdk4, Nup133, Qars1, Txndc17, Inhca, Setdb2, Arf6, Smg1, Lrp10, Nub1, Bbc3,
Chst14, Tm2d2, Mrps26, Plgrkt, Qtrt2, Cdkn2a, Klhl34, Adi1, Map3k10, Cep192, Mdfic, Baiap2, Kat6b, Fhip1b, Batf2, Rnf13, Eloc, Rcc2, Zfp568, Rbm25, Dcp1a, Ak1, Pianp, Ing2, Coq2,
Stk16, Larp6, Diaph3, Xrn2, Mlh1, Atad3a, Tex2, Ttyh2, Arl2bp, Ivd, Ptbp1, Trex1, Nrdc, Emc4, Iffo2, Rgs22, Safb2, Enkd1, Kctd18, Pltp, Fam32a, Slc22a5, Vps51, Polr2m, Uhrf2,
Khnyn, Metrn, Rpl36a, Pde7a, Cmc2, Pcsk6, Ulk3, Birc3, Dock7, Dnase1l1, Zkscan8, Cyth2, Nin, Senp1, Zmym4, Hmgcll1, Prdm2, Rita1, Snrpa, Agtrap, Oser1, Socs2, Rpusd1, Eml6, Sumo1,
Pkn1, Kdm4a, Chd1l, Nr2c2, Ranbp2, Tsen34, Sec11a, Zfp598, Mtmr12, Rprd2, Mcm3ap, Crls1, H2bc18, Klhl35, Ift70b, Edc4, Chsy1, Nudc, Gm12830, Frat1, Zfp560, Cyb5a, Actn4, Wdr75, Ube2k,
Rpl24, Boll, Hsbp1, Tasor, Adcy7, Ubl7, Cpeb3, Mtmr14, Atl3, Smim10l1, Dpy30, Rnf214, Ndufv2, Clcn2, Rufy1, Ampd3, Jarid2, Phf2, Pfkfb1, Hirip3, Tbc1d5, Gramd1a, Naa15, Marchf8, Rab21,
Adar, Tssk6, Nphp1, Pikfyve, Dnase2a, Cpsf4l, Ccl25, Ccdc34, Chka, Trf, Bpnt2, Tef, Eef1akmt4, Arhgap21, Tmem219, Lag3, Ahdc1, Mrpl58, Slc39a10, Nudt18, Ror2, Eif4a3, Terb1, Mrpl12, Prkar1b,
Zfyve16, Fbxl3
